Organism: Bos taurus
Source: Gene Ontology annotations
Aspect: biological process
Evidence codes: IEA electronic annotation; ISS sequence or structural similarity

Genes annotated directly (1):
- HRG (histidine rich glycoprotein): involved in, IEA; ISS

Genes annotated directly: involved in, IEA (5):
EPHB2, F2R, F2RL1, FOXA2, SERPINC1

Further genes annotated to more specific terms (37):
- SERPINE2 (serpin family E member 2)
- APOE (apolipoprotein E)
- HPSE (heparanase)
- P00974
- CD9 (CD9 molecule)
- FGG (fibrinogen gamma chain)
- EMILIN2 (elastin microfibril interfacer 2)
- KNG1 (kininogen 1)
- FGA (fibrinogen alpha chain)
- SERPINF2 (serpin family F member 2)
- GP1BA (glycoprotein Ib platelet subunit alpha)
- APOH (apolipoprotein H)
- F12
- ST3GAL4 (ST3 beta-galactoside alpha-2,3-sialyltransferase 4)
- F11
- A0AAF6ZA83
- THBS1 (thrombospondin 1)
- PDGFA (platelet derived growth factor subunit A)
- ADAMTS18 (ADAM metallopeptidase with thrombospondin type 1 motif 18)
- TMX1 (thioredoxin related transmembrane protein 1)
- SH2B3 (SH2B adaptor protein 3)
- PLAU (plasminogen activator, urokinase)
- SERPINB10 (serpin family B member 10)
- NFE2L2 (NFE2 like bZIP transcription factor 2)
- F2
- ALOX12 (arachidonate 12-lipoxygenase, 12S type)
- PROC
- PRKG1 (protein kinase cGMP-dependent 1)
- A0A3Q1MBI9
- TFPI (tissue factor pathway inhibitor)
- SERPINE1 (serpin family E member 1)
- ENPP4 (ectonucleotide pyrophosphatase/phosphodiesterase 4)
- CPB2 (carboxypeptidase B2)
- PRKCD (protein kinase C delta)
- PLG (plasminogen)
- KLKB1 (kallikrein B1)
- PRDX2 (peroxiredoxin 2)

GO term: regulation of blood coagulation
Any process that modulates the frequency, rate or extent of blood coagulation.
Identifier: GO:0030193
Parent terms: is a regulation of response to external stimulus; is a regulation of coagulation; is a regulation of wound healing; is a regulation of hemostasis
Regulates: regulates blood coagulation
Child terms with annotated genes: positive regulation of blood coagulation (13); negative regulation of blood coagulation (28); regulation of fibrinolysis (7)
